Organism: Homo sapiens
Source: DisGeNET, all sources
Class: Disease or Syndrome

Score below 0.1, mostly text-mined (7):
HP, IL1RN, IL6, MMP3, PRNP, SMUG1, SEMA6A

Disease: carotid disease
UMLS: C0741975
